Gene set: CAMTA2
Species: Homo sapiens
Database: Harmonizome dataset Pathway Commons Protein-Protein Interactions
Description: calmodulin binding transcription activator 2. The protein encoded by this gene is a member of the calmodulin-binding transcription activator protein family. Members of this family share a common domain structure that consists of a transcription activation domain, a DNA-binding domain, and a calmodulin-binding domain. The encoded protein may be a transcriptional coactivator of genes involved in cardiac growth. Alternate splicing results in multiple transcript variants.[provided by RefSeq, Jan 2010] (NCBI Entrez Gene Database, 23125)
Link: http://www.ncbi.nlm.nih.gov/gene/23125
Set type: interacting protein
Association: protein-protein associations from low-throughput or high-throughput protein-protein interaction data
Measurement: association by data aggregation

Genes (2):
HDAC5, NKX2-5
